Organism: Sus scrofa
Source: Gene Ontology annotations
Aspect: cellular component
Evidence codes: IBA biological aspect of ancestor; IEA electronic annotation

Genes annotated directly: part of, IBA; IEA (4):
HCN2 HCN4 HCN1 HCN3

GO term: HCN channel complex
A cation ion channel with a preference for K+ over Na+ ions, which is activated by membrane hyperpolarization, and consists of a tetramer of HCN family members. Some members of this family (HCN1, HCN2 and HCN4) are also activated when cAMP binds to their cyclic nucleotide binding domain (CNBD). Channel complexes of this family play an important role in the control of pacemaker activity in the heart.
Identifier: GO:0098855
Synonyms: K/Na hyperpolarization-activated cyclic nucleotide-gated channel complex; potassium/sodium hyperpolarization-activated cyclic nucleotide-gated channel complex
Parent terms: is a voltage-gated potassium channel complex
